Congenital diaphragmatic hernia
Homo sapiens, Enrichr library Jensen DISEASES

Set type: genes associated with a disease
Resource: http://diseases.jensenlab.org/

Genes (38):
ALDH1A2, B4DKV0, CAMLG, CCDC102B, DDX52, DEFB134, DEFB135, EDN1, EFNB1, ELN, FBXO28, FGF10, FGFRL1, FREM1, GATA4, HDGFL3, HEPHL1, HLX, HOMER2, LRP2, LRTM1, MED30, NKX2-1, NR2F2, PAX3,
PIGW, PORCN, SFTPB, SFTPC, SLIT1, SLIT3, SOX7, STRA6, TADA2A, TEF, TMX3, WNT7B, ZFPM2
